Organism: Homo sapiens
Source: ChEA3 tissue library, ovary
Content: genes co-expressed with the factor in samples of this tissue

Co-expressed genes (300):
TBC1D8B, WDPCP, PARP15, FAM241A, LDHAL6CP, GABPB2, NEDD4, FRK, ADAM32, SAG, MORC4, TCEANC2, TMEM45A, ICE2, RP11-536C10.3, TMEM212, MIPOL1, TRAPPC3L, PCDHA4, SPP2, GRAMD4P3, SHISA9, ODF2L, SLC38A6, SOD2,
ZNF37A, BAZ2B, CFAP54, ZNF66, FSIP2, FAM228B, B3GAT2, SRD5A1, MPV17L, TBR1, TRIM22, DDHD1, CDKL5, KCNJ6, RPAP2, ZNF670-ZNF695, SERTAD4BP, AC008565.1, NOPCHAP1, ABCC9, RP11-9D8.1, ZC3H11D, TAS2R15P, ASB3, CCDC30,
RP11-674I16.2, AGO3, ZNF26, PFN1P2, KPNA5, CSNK2A3, AC079248.1, MDM4, CYSLTR1, HELB, FTO, BLOC1S6, RHOXF2B, RPS3AP46, INPP5B, INO80C, GDPGP1, SCAI, ZNF506, NMNAT1, ADAP1, AC091493.1, ZSCAN30, ZNF44, CLN5,
SLC35E3, RHOXF2, TAS2R19, ATP10B, N4BP2, OPRD1, RP11-927P21.5, KLRD1, ZBTB8A, ABHD18, ETV3L, ZFP30, RP1-190J20.2, OR4A14P, SULT1B1, NDUFV3, TIGD1, PEAK1, GPM6A, YAF2, KCNB1, AC126544.4, CYB5R4, SEL1L2, C9orf152,
THAP9, ASTN2, ST8SIA5, XKR9, HNRNPA1P54, LRRC19, ZNF397, AC000367.1, RP11-252O18.3, RP1-296G17.3, LRRC57, AC110926.4, ADAMTSL3, MTRFR, CYB5R5, RP11-430C1.2, TAS2R31, ZBTB25, RP11-1217F2.9, RP11-362F19.2, ABRAXAS1, RP11-47I22.4, CPLANE1, KDM7A, FSD2,
MTA3, L2HGDH, FBXO22, ZNF849P, AC139103.1, ZNF37BP, GMEB1, MTND2P40, BCLAF3, ORC4, EFCAB12, ATP9B, HLA-DQA1, NF1P12, IKZF3, CFLAR, FARSBP1, C4orf36, RP11-474L11.5, RP11-204E4.4, N4BP2L2, MTND1P34, SLC9A7, TERF1P1, AC138517.6,
SFT2D2, CYP3A5, SETP11, MPHOSPH8, RPL21P32, ZNF429, ZNF273, HTN1, OPHN1, DPPA4, INTU, CCDC144BP, RPL31P7, BORCS8, RP11-107K17.2, IMMP1LP1, SLC16A6P1, XRCC2, SSTR2, HEPACAM, MARCKSL1P2, CCDC125, OLA1P2, PBX1, USP49,
ADAM29, FGF13, TSLIG3C, FAM133CP, CEP83, KRTAP4-1, ERMN, SETP22, MTCO3P17, AC006328.1, AC012005.2, RBBP8P1, RP11-2G17.1, RP11-310H4.6, NPM1P28, CTA-415G2.2, AC023128.2, CCDC122, BNIP3P29, RP11-102M11.1, PABIR3, RP11-22B10.3, THAP12P2, HIGD1C, RP11-673D15.8,
RP11-382H24.2, AL121657.4, RP3-415N12.1, RP11-332O19.2, RP11-5A11.2, RPL5P18, KCNE4, RNF144A, MORN3, COX6CP8, HSPA8P11, ST8SIA1, ZNF233, HNRNPA1P36, RP13-93L13.1, ZNF736P8Y, HNRNPA1P73, FZD4, RP11-317B7.2, ANGEL2, PPATP1, NEGR1, RP11-729L2.2, TSPAN10, ETF1P1,
AP4S1, HNRNPA1P52, ZNF546, RP11-42O15.2, CTAGE11P, KRABD2, USP9YP21, RP11-307A17.2, TOGARAM2, AC092106.1, AGGF1P3, RP11-365O16.5, RP11-18B3.3, RP11-365D23.4, BTBD10P2, SPATA6L, ZNF766, MOG, COA1, AC005776.1, RP11-484D2.3, ANKRD62P1, PIAS2, OR7E117P, LSMEM1,
ZNF507, PLEKHA3, FBXL2, RP11-744D14.1, HORMAD1, HOOK3, RP11-257I8.1, USP33, RPL31P58, TCTN1, UGGT2, INSL6, HNRNPA1P37, CASP8AP2, ZC3H6, RP11-124L9.2, MYLK3, CEP44, ZNF302, AC009963.6, NOTCH2NLA, RP11-484L7.2, FAM221A, ZNF844, RPL12P15,
ZNF101, RP5-994D16.11, RP3-405J10.5, MAB21L3, RP11-749H20.3, TRIM69, GK5, TCAF2, AC004019.10, METTL2B, CRIPTO, CACNA1A, TMEM192, ZNF85, CDCA3, ATXN3, CTB-159G17.3, RP11-481A20.10, RP11-359H18.2, ZNF765, RASGRP3, IL6STP1, CELF4, CBX3P5, RPL12P14

Transcription factor: POU5F2 (POU domain class 5, transcription factor 2)
